Organism: Mus musculus
Source: miEAA, miRTarBase mature

microRNAs (2):
- mmu-miR-301b-3p
- mmu-miR-541-5p

microRNA set: Cd81
